Ras protein signal transduction (GO:0007265)
Homo sapiens, miEAA, GO Annotations indirect mature

microRNAs (1336):
hsa-miR-633 hsa-miR-3689b-3p hsa-miR-5188 hsa-miR-3187-3p hsa-miR-3606-3p hsa-miR-30c-2-3p hsa-miR-6133 hsa-miR-3926 hsa-miR-4287 hsa-miR-5787 hsa-miR-494-3p hsa-miR-651-3p hsa-miR-384 hsa-miR-4751 hsa-miR-6864-3p hsa-miR-3922-5p hsa-miR-627-3p hsa-miR-7153-5p hsa-miR-584-3p hsa-miR-381-3p hsa-miR-4720-5p hsa-miR-518f-5p hsa-miR-3180 hsa-miR-1305 hsa-miR-4290
hsa-miR-3170 hsa-miR-30a-5p hsa-miR-548bb-3p hsa-miR-519d-3p hsa-miR-214-3p hsa-miR-1225-3p hsa-miR-3688-3p hsa-miR-6885-3p hsa-miR-6801-5p hsa-miR-936 hsa-miR-6722-3p hsa-miR-6757-3p hsa-miR-599 hsa-miR-6779-3p hsa-miR-5003-5p hsa-miR-4763-5p hsa-miR-4700-3p hsa-miR-658 hsa-miR-409-3p hsa-miR-548aw hsa-miR-6828-3p hsa-miR-6782-3p hsa-miR-1288-3p hsa-miR-34b-3p hsa-miR-6859-5p
hsa-miR-4793-3p hsa-miR-339-5p hsa-miR-27a-3p hsa-miR-6721-5p hsa-miR-197-3p hsa-miR-7151-3p hsa-miR-548u hsa-miR-548ap-5p hsa-miR-3916 hsa-miR-6808-5p hsa-miR-3194-3p hsa-miR-212-5p hsa-miR-3180-3p hsa-miR-654-3p hsa-miR-203a-5p hsa-miR-5591-3p hsa-miR-1229-3p hsa-miR-4534 hsa-miR-6506-5p hsa-miR-6715b-3p hsa-miR-1825 hsa-miR-1287-5p hsa-miR-4291 hsa-miR-450a-1-3p hsa-miR-24-3p
hsa-miR-1910-5p hsa-miR-21-5p hsa-miR-4684-3p hsa-miR-3622b-3p hsa-miR-922 hsa-miR-1253 hsa-miR-374a-5p hsa-miR-423-3p hsa-miR-3612 hsa-miR-122-5p hsa-miR-3910 hsa-miR-885-5p hsa-miR-579-3p hsa-miR-3173-3p hsa-miR-92a-2-5p hsa-miR-541-5p hsa-miR-1281 hsa-miR-4436b-3p hsa-miR-3127-5p hsa-miR-520d-3p hsa-miR-4654 hsa-miR-92a-3p hsa-miR-5693 hsa-miR-485-5p hsa-miR-4761-5p
hsa-miR-1276 hsa-miR-607 hsa-miR-6512-3p hsa-miR-1228-5p hsa-miR-891a-5p hsa-miR-4717-3p hsa-miR-6805-3p hsa-miR-663a hsa-miR-4703-3p hsa-miR-1178-5p hsa-miR-6812-5p hsa-miR-6847-5p hsa-miR-136-5p hsa-miR-4480 hsa-miR-6134 hsa-miR-30d-3p hsa-miR-329-3p hsa-miR-653-3p hsa-miR-383-5p hsa-miR-6747-3p hsa-miR-708-5p hsa-miR-4260 hsa-miR-590-5p hsa-miR-4632-5p hsa-miR-615-3p
hsa-miR-4254 hsa-miR-10b-3p hsa-miR-4313 hsa-miR-486-3p hsa-miR-1258 hsa-miR-3622a-3p hsa-miR-877-5p hsa-miR-548x-5p hsa-miR-8082 hsa-miR-8079 hsa-miR-6830-3p hsa-miR-548ae-5p hsa-miR-4307 hsa-miR-376b-3p hsa-miR-5197-5p hsa-miR-219b-3p hsa-miR-302b-3p hsa-miR-4257 hsa-miR-5691 hsa-miR-1247-3p hsa-miR-4252 hsa-miR-593-3p hsa-miR-3154 hsa-miR-4329 hsa-let-7a-3p
hsa-miR-3646 hsa-miR-3619-5p hsa-miR-30b-3p hsa-miR-5010-3p hsa-miR-377-5p hsa-miR-3614-5p hsa-miR-6742-5p hsa-miR-548f-3p hsa-miR-8068 hsa-miR-466 hsa-miR-7847-3p hsa-miR-5193 hsa-miR-3668 hsa-miR-375-3p hsa-miR-3158-3p hsa-miR-6504-3p hsa-miR-3148 hsa-miR-512-5p hsa-miR-4763-3p hsa-let-7g-5p hsa-miR-1908-5p hsa-miR-519c-3p hsa-miR-129-2-3p hsa-miR-370-3p hsa-miR-211-3p
hsa-miR-6814-5p hsa-miR-125a-3p hsa-miR-4651 hsa-miR-7703 hsa-miR-193a-3p hsa-miR-574-5p hsa-miR-942-5p hsa-miR-1245a hsa-miR-645 hsa-miR-5089-5p hsa-miR-365a-5p hsa-miR-5587-3p hsa-miR-450a-2-3p hsa-miR-6855-5p hsa-miR-4710 hsa-miR-4697-5p hsa-miR-1185-5p hsa-miR-376a-3p hsa-miR-7851-3p hsa-miR-4686 hsa-let-7b-3p hsa-miR-6783-3p hsa-miR-4477a hsa-miR-130a-3p hsa-miR-6851-5p
hsa-miR-5004-3p hsa-miR-3664-3p hsa-miR-3680-5p hsa-miR-452-5p hsa-miR-582-5p hsa-miR-5688 hsa-miR-5585-3p hsa-miR-659-3p hsa-miR-4281 hsa-miR-6879-3p hsa-miR-636 hsa-miR-6751-5p hsa-miR-3974 hsa-miR-6734-3p hsa-miR-7156-5p hsa-miR-514a-5p hsa-miR-4639-5p hsa-miR-642a-5p hsa-miR-665 hsa-miR-25-3p hsa-miR-520a-3p hsa-miR-200c-3p hsa-miR-6780b-5p hsa-miR-4676-5p hsa-let-7a-5p
hsa-miR-4463 hsa-miR-4749-3p hsa-miR-548ar-5p hsa-miR-152-3p hsa-miR-6874-5p hsa-miR-548s hsa-miR-548w hsa-miR-6780a-5p hsa-miR-302e hsa-miR-744-5p hsa-miR-4802-3p hsa-miR-6848-5p hsa-miR-493-3p hsa-miR-4277 hsa-miR-4513 hsa-miR-6744-5p hsa-miR-6804-5p hsa-miR-7150 hsa-miR-4491 hsa-miR-623 hsa-miR-3150b-3p hsa-miR-3197 hsa-miR-548h-5p hsa-miR-6759-5p hsa-miR-4725-3p
hsa-miR-641 hsa-miR-185-5p hsa-miR-511-5p hsa-miR-577 hsa-miR-10a-3p hsa-miR-6503-5p hsa-miR-6803-5p hsa-miR-28-3p hsa-miR-519a-5p hsa-miR-6785-5p hsa-miR-4468 hsa-miR-6866-5p hsa-miR-769-3p hsa-miR-6769a-3p hsa-miR-212-3p hsa-miR-5703 hsa-miR-3192-5p hsa-miR-4650-5p hsa-miR-4689 hsa-miR-6130 hsa-miR-30d-5p hsa-miR-941 hsa-miR-616-5p hsa-miR-127-5p hsa-miR-15a-5p
hsa-miR-20b-5p hsa-miR-6824-5p hsa-miR-1972 hsa-miR-4795-3p hsa-miR-3613-3p hsa-miR-4786-5p hsa-miR-6855-3p hsa-miR-523-5p hsa-miR-6881-3p hsa-miR-4498 hsa-miR-2355-5p hsa-miR-222-3p hsa-miR-4445-3p hsa-miR-181c-3p hsa-miR-6752-3p hsa-miR-4714-3p hsa-miR-4728-5p hsa-miR-615-5p hsa-miR-5582-5p hsa-miR-16-5p hsa-miR-1255b-5p hsa-miR-524-5p hsa-miR-548ae-3p hsa-miR-548j-5p hsa-miR-376c-3p
hsa-miR-4484 hsa-miR-3135b hsa-miR-152-5p hsa-miR-5590-3p hsa-miR-503-5p hsa-miR-548p hsa-miR-6773-3p hsa-miR-183-5p hsa-miR-6870-3p hsa-miR-217-5p hsa-miR-5571-5p hsa-miR-766-3p hsa-miR-203a-3p hsa-miR-3145-5p hsa-miR-2467-5p hsa-miR-6786-5p hsa-miR-188-3p hsa-miR-6765-3p hsa-miR-18b-5p hsa-miR-676-5p hsa-miR-95-3p hsa-miR-4270 hsa-miR-4670-3p hsa-miR-4474-3p hsa-miR-1296-5p
hsa-miR-32-5p hsa-miR-766-5p hsa-miR-660-3p hsa-miR-6858-3p hsa-miR-6500-3p hsa-miR-548n hsa-miR-548c-3p hsa-miR-205-3p hsa-let-7i-5p hsa-miR-148b-3p hsa-miR-548an hsa-miR-657 hsa-miR-3190-5p hsa-miR-211-5p hsa-miR-3160-5p hsa-miR-3681-3p hsa-miR-629-3p hsa-miR-369-3p hsa-miR-671-5p hsa-miR-544b hsa-miR-5192 hsa-miR-6511a-5p hsa-miR-1264 hsa-miR-6798-5p hsa-miR-302a-3p
hsa-miR-6816-5p hsa-miR-15b-5p hsa-miR-125b-5p hsa-miR-1199-3p hsa-miR-1293 hsa-miR-6831-5p hsa-miR-345-3p hsa-miR-548y hsa-miR-613 hsa-miR-4711-3p hsa-miR-573 hsa-miR-29a-3p hsa-miR-5196-5p hsa-miR-362-3p hsa-miR-2277-3p hsa-miR-4758-5p hsa-miR-186-3p hsa-miR-1255b-2-3p hsa-miR-4732-3p hsa-miR-6800-5p hsa-miR-515-3p hsa-miR-146a-5p hsa-miR-8076 hsa-miR-1909-3p hsa-miR-4318
hsa-miR-129-5p hsa-miR-7114-5p hsa-miR-380-3p hsa-miR-206 hsa-miR-4271 hsa-miR-548e-3p hsa-miR-548z hsa-miR-4736 hsa-miR-4633-3p hsa-miR-3942-3p hsa-miR-141-3p hsa-miR-1343-5p hsa-let-7b-5p hsa-miR-6761-5p hsa-miR-513c-3p hsa-miR-6846-5p hsa-miR-4789-3p hsa-miR-4504 hsa-miR-148a-3p hsa-miR-4302 hsa-miR-7106-5p hsa-miR-3150a-3p hsa-miR-935 hsa-miR-7704 hsa-miR-105-5p
hsa-miR-491-5p hsa-miR-4731-5p hsa-miR-7853-5p hsa-miR-17-5p hsa-miR-7112-5p hsa-miR-548ac hsa-miR-4430 hsa-miR-3120-5p hsa-miR-4522 hsa-miR-504-3p hsa-miR-1184 hsa-miR-2110 hsa-miR-4680-5p hsa-miR-548al hsa-miR-4801 hsa-miR-6512-5p hsa-miR-5692b hsa-miR-324-3p hsa-miR-6892-3p hsa-miR-548av-3p hsa-miR-138-2-3p hsa-miR-548am-3p hsa-miR-340-5p hsa-miR-4466 hsa-miR-4469
hsa-miR-363-3p hsa-miR-216b-5p hsa-miR-548bb-5p hsa-miR-6732-3p hsa-miR-30c-5p hsa-let-7c-5p hsa-miR-6806-5p hsa-miR-4779 hsa-miR-637 hsa-miR-4731-3p hsa-miR-944 hsa-miR-548az-5p hsa-miR-548aq-3p hsa-miR-6894-5p hsa-miR-483-5p hsa-miR-302a-5p hsa-miR-4659b-3p hsa-miR-4803 hsa-miR-548d-3p hsa-miR-190a-5p hsa-miR-424-5p hsa-miR-3925-5p hsa-miR-4674 hsa-miR-218-1-3p hsa-miR-106b-5p
hsa-miR-6796-5p hsa-let-7f-1-3p hsa-miR-3175 hsa-miR-3679-3p hsa-miR-6074 hsa-miR-3136-5p hsa-miR-4452 hsa-miR-548am-5p hsa-miR-3659 hsa-miR-4666a-3p hsa-miR-4753-3p hsa-miR-5586-5p hsa-miR-15a-3p hsa-miR-29c-3p hsa-miR-1185-2-3p hsa-miR-7156-3p hsa-miR-548au-5p hsa-miR-19a-3p hsa-miR-4729 hsa-miR-8485 hsa-miR-509-3-5p hsa-miR-539-5p hsa-miR-548ah-3p hsa-miR-6856-3p hsa-miR-2054
hsa-miR-545-3p hsa-miR-6849-3p hsa-miR-6735-5p hsa-miR-6804-3p hsa-miR-769-5p hsa-miR-1236-3p hsa-miR-892b hsa-miR-513b-3p hsa-miR-4510 hsa-miR-4296 hsa-miR-6797-5p hsa-miR-6833-5p hsa-miR-6852-3p hsa-miR-1468-3p hsa-miR-17-3p hsa-miR-1304-3p hsa-miR-520g-5p hsa-miR-6840-3p hsa-miR-449b-5p hsa-miR-188-5p hsa-miR-198 hsa-miR-7109-3p hsa-miR-1295b-5p hsa-miR-449a hsa-miR-3977
hsa-miR-4691-3p hsa-miR-5699-3p hsa-miR-4267 hsa-miR-10a-5p hsa-miR-98-5p hsa-miR-1911-3p hsa-miR-1-3p hsa-miR-373-5p hsa-miR-92a-1-5p hsa-miR-4292 hsa-miR-656-5p hsa-miR-4478 hsa-miR-4529-5p hsa-miR-6872-3p hsa-miR-149-3p hsa-miR-605-3p hsa-miR-103a-3p hsa-miR-125b-1-3p hsa-miR-224-5p hsa-miR-4768-3p hsa-miR-509-5p hsa-miR-28-5p hsa-miR-493-5p hsa-miR-3151-5p hsa-miR-1260b
hsa-let-7c-3p hsa-miR-6815-5p hsa-miR-18a-5p hsa-miR-5000-5p hsa-miR-133a-3p hsa-miR-1908-3p hsa-miR-6771-3p hsa-miR-98-3p hsa-miR-5002-5p hsa-miR-19a-5p hsa-miR-342-3p hsa-miR-382-5p hsa-miR-520h hsa-miR-1248 hsa-miR-3692-3p hsa-miR-7-1-3p hsa-miR-4472 hsa-miR-454-3p hsa-miR-6858-5p hsa-miR-1272 hsa-miR-145-5p hsa-miR-4789-5p hsa-miR-661 hsa-miR-221-5p hsa-miR-548au-3p
hsa-miR-581 hsa-miR-548aj-5p hsa-miR-365b-3p hsa-miR-4648 hsa-miR-6834-5p hsa-miR-215-3p hsa-miR-31-3p hsa-miR-4255 hsa-miR-4769-5p hsa-miR-2909 hsa-miR-6728-5p hsa-miR-503-3p hsa-miR-4690-3p hsa-miR-561-5p hsa-miR-361-5p hsa-miR-182-5p hsa-miR-451b hsa-miR-3138 hsa-miR-639 hsa-miR-2467-3p hsa-miR-6748-3p hsa-miR-6884-5p hsa-miR-7977 hsa-miR-199b-3p hsa-miR-4441
hsa-miR-4282 hsa-miR-6873-5p hsa-miR-4439 hsa-miR-455-5p hsa-miR-7159-5p hsa-miR-548x-3p hsa-miR-887-5p hsa-miR-2681-5p hsa-miR-8078 hsa-miR-6766-5p hsa-miR-6841-5p hsa-miR-3605-5p hsa-miR-6165 hsa-miR-6830-5p hsa-miR-411-3p hsa-miR-222-5p hsa-miR-6740-5p hsa-miR-300 hsa-miR-1245b-3p hsa-miR-5695 hsa-miR-1228-3p hsa-miR-6515-3p hsa-miR-551b-5p hsa-miR-6894-3p hsa-miR-940
hsa-miR-204-5p hsa-miR-328-5p hsa-miR-6077 hsa-miR-6888-3p hsa-miR-296-3p hsa-miR-3908 hsa-miR-1233-5p hsa-miR-223-3p hsa-miR-4756-5p hsa-miR-330-5p hsa-miR-6885-5p hsa-miR-6760-5p hsa-miR-708-3p hsa-miR-126-3p hsa-miR-4261 hsa-miR-7162-3p hsa-miR-3935 hsa-miR-5584-5p hsa-miR-4684-5p hsa-miR-6715b-5p hsa-miR-488-5p hsa-miR-5692a hsa-miR-510-5p hsa-miR-4268 hsa-miR-518d-5p
hsa-miR-1243 hsa-miR-6882-3p hsa-miR-1227-3p hsa-miR-6079 hsa-miR-410-3p hsa-miR-642a-3p hsa-miR-96-3p hsa-miR-365b-5p hsa-miR-942-3p hsa-miR-323a-5p hsa-miR-3155a hsa-miR-4722-5p hsa-miR-6729-3p hsa-miR-5196-3p hsa-miR-4666b hsa-miR-1206 hsa-miR-4421 hsa-miR-3909 hsa-miR-100-5p hsa-miR-6787-3p hsa-miR-5588-3p hsa-miR-6778-5p hsa-miR-518a-5p hsa-miR-4324 hsa-miR-8066
hsa-miR-3157-5p hsa-miR-4772-3p hsa-miR-5589-3p hsa-miR-520c-3p hsa-miR-4505 hsa-miR-4649-3p hsa-miR-6127 hsa-miR-26b-5p hsa-miR-7155-5p hsa-miR-4494 hsa-miR-548i hsa-miR-548ad-5p hsa-miR-4492 hsa-miR-520c-5p hsa-miR-500b-5p hsa-miR-371b-5p hsa-miR-215-5p hsa-miR-6868-3p hsa-miR-7106-3p hsa-miR-5572 hsa-miR-5697 hsa-miR-5582-3p hsa-miR-6849-5p hsa-miR-6864-5p hsa-miR-656-3p
hsa-miR-6086 hsa-miR-519b-3p hsa-miR-506-3p hsa-miR-3929 hsa-miR-939-3p hsa-miR-4681 hsa-miR-6507-3p hsa-miR-3689d hsa-miR-576-5p hsa-miR-4635 hsa-miR-1912-3p hsa-miR-23b-3p hsa-miR-570-3p hsa-miR-532-3p hsa-miR-4488 hsa-miR-6796-3p hsa-miR-4718 hsa-miR-132-3p hsa-miR-3652 hsa-miR-888-5p hsa-miR-642b-3p hsa-miR-93-5p hsa-miR-1304-5p hsa-miR-4657 hsa-miR-4286
hsa-miR-526b-3p hsa-miR-4683 hsa-miR-3139 hsa-miR-200a-5p hsa-miR-8085 hsa-miR-6883-5p hsa-miR-550b-3p hsa-miR-6886-3p hsa-miR-525-5p hsa-miR-150-5p hsa-miR-486-5p hsa-miR-1197 hsa-miR-6875-5p hsa-miR-1285-5p hsa-miR-1207-5p hsa-miR-5702 hsa-miR-522-3p hsa-miR-107 hsa-miR-4709-3p hsa-miR-664b-3p hsa-miR-6811-3p hsa-miR-1237-3p hsa-miR-4646-5p hsa-miR-3155b hsa-miR-548b-3p
hsa-miR-142-3p hsa-miR-513b-5p hsa-miR-6081 hsa-miR-5001-5p hsa-miR-6129 hsa-miR-5197-3p hsa-miR-6716-5p hsa-miR-4784 hsa-miR-556-3p hsa-miR-890 hsa-miR-433-5p hsa-miR-4693-5p hsa-miR-421 hsa-miR-320a-3p hsa-miR-7846-3p hsa-miR-7157-5p hsa-miR-4652-3p hsa-miR-4434 hsa-miR-6845-3p hsa-miR-7160-5p hsa-miR-660-5p hsa-miR-328-3p hsa-miR-487b-3p hsa-miR-6069 hsa-miR-193b-5p
hsa-miR-6803-3p hsa-miR-6787-5p hsa-miR-1252-5p hsa-miR-6887-3p hsa-miR-223-5p hsa-miR-3714 hsa-miR-4775 hsa-miR-200b-3p hsa-miR-29b-3p hsa-miR-512-3p hsa-miR-3189-5p hsa-miR-6732-5p hsa-miR-151a-5p hsa-miR-520g-3p hsa-miR-1343-3p hsa-miR-4715-3p hsa-miR-1262 hsa-miR-4709-5p hsa-miR-26a-5p hsa-miR-4433a-3p hsa-miR-4677-3p hsa-miR-3115 hsa-miR-425-5p hsa-miR-4706 hsa-miR-6754-5p
hsa-miR-642b-5p hsa-miR-3913-5p hsa-miR-4774-5p hsa-miR-4539 hsa-miR-4436a hsa-miR-513a-5p hsa-miR-4645-3p hsa-miR-4524b-5p hsa-miR-4306 hsa-miR-3188 hsa-miR-6770-5p hsa-miR-543 hsa-miR-9500 hsa-miR-186-5p hsa-miR-6731-5p hsa-miR-3650 hsa-miR-208a-3p hsa-miR-301a-3p hsa-miR-4703-5p hsa-miR-3691-3p hsa-miR-6763-5p hsa-miR-409-5p hsa-miR-1200 hsa-miR-3179 hsa-miR-767-3p
hsa-miR-6500-5p hsa-miR-4796-3p hsa-miR-1193 hsa-miR-6715a-3p hsa-miR-27b-5p hsa-miR-3609 hsa-miR-199a-5p hsa-miR-6126 hsa-miR-9-5p hsa-miR-548m hsa-miR-761 hsa-miR-193b-3p hsa-miR-4643 hsa-miR-4490 hsa-miR-652-3p hsa-miR-4749-5p hsa-miR-2276-5p hsa-miR-4516 hsa-miR-1277-5p hsa-miR-147a hsa-miR-140-3p hsa-miR-6736-3p hsa-miR-130b-3p hsa-miR-583 hsa-miR-608
hsa-miR-30c-1-3p hsa-miR-124-3p hsa-miR-4446-3p hsa-miR-3689a-3p hsa-miR-4520-3p hsa-miR-670-5p hsa-miR-622 hsa-miR-3689c hsa-miR-6768-3p hsa-miR-548c-5p hsa-miR-6867-5p hsa-miR-92b-3p hsa-miR-1183 hsa-miR-3189-3p hsa-miR-1273h-5p hsa-miR-4265 hsa-miR-760 hsa-miR-3919 hsa-miR-548as-5p hsa-miR-937-5p hsa-miR-6847-3p hsa-miR-4699-5p hsa-miR-3125 hsa-miR-518c-3p hsa-miR-3672
hsa-miR-450b-3p hsa-miR-150-3p hsa-miR-3180-5p hsa-miR-3681-5p hsa-miR-518e-5p hsa-miR-330-3p hsa-miR-3679-5p hsa-miR-10b-5p hsa-miR-4772-5p hsa-miR-6513-5p hsa-miR-6856-5p hsa-miR-195-5p hsa-miR-580-3p hsa-miR-6842-5p hsa-miR-4658 hsa-miR-6791-3p hsa-miR-4758-3p hsa-miR-548ab hsa-miR-335-5p hsa-miR-492 hsa-miR-1-5p hsa-miR-567 hsa-miR-4742-3p hsa-miR-4467 hsa-miR-2052
hsa-miR-297 hsa-miR-299-3p hsa-miR-8071 hsa-miR-1287-3p hsa-miR-6807-5p hsa-miR-6893-5p hsa-miR-4533 hsa-miR-4314 hsa-miR-548ar-3p hsa-miR-889-3p hsa-miR-3123 hsa-miR-4722-3p hsa-miR-7107-3p hsa-miR-320b hsa-miR-3666 hsa-miR-548g-5p hsa-miR-4487 hsa-miR-589-3p hsa-miR-6737-5p hsa-miR-204-3p hsa-miR-4753-5p hsa-miR-3671 hsa-miR-4679 hsa-miR-2113 hsa-miR-6857-3p
hsa-miR-6853-3p hsa-miR-4668-5p hsa-miR-6788-5p hsa-miR-650 hsa-miR-371b-3p hsa-miR-5690 hsa-miR-5699-5p hsa-miR-3927-3p hsa-miR-764 hsa-miR-429 hsa-miR-6510-5p hsa-miR-3160-3p hsa-miR-1296-3p hsa-miR-548a-3p hsa-miR-759 hsa-miR-619-5p hsa-miR-6720-5p hsa-miR-3129-5p hsa-miR-495-3p hsa-miR-3915 hsa-miR-6753-3p hsa-miR-377-3p hsa-miR-2116-3p hsa-miR-7154-3p hsa-miR-6739-5p
hsa-miR-185-3p hsa-miR-6829-3p hsa-miR-29b-2-5p hsa-miR-200b-5p hsa-miR-762 hsa-miR-6768-5p hsa-miR-5000-3p hsa-miR-508-5p hsa-miR-4322 hsa-miR-1910-3p hsa-miR-3165 hsa-miR-135b-3p hsa-miR-6752-5p hsa-miR-6756-5p hsa-miR-3663-3p hsa-miR-4653-3p hsa-miR-5696 hsa-miR-3122 hsa-miR-5002-3p hsa-miR-4707-3p hsa-miR-4269 hsa-miR-1303 hsa-miR-155-5p hsa-miR-519e-3p hsa-miR-5586-3p
hsa-miR-6832-5p hsa-miR-195-3p hsa-miR-6782-5p hsa-miR-483-3p hsa-miR-3190-3p hsa-miR-6733-5p hsa-miR-7848-3p hsa-miR-181a-5p hsa-miR-27b-3p hsa-miR-299-5p hsa-miR-6835-5p hsa-miR-5186 hsa-miR-4685-3p hsa-miR-6895-3p hsa-miR-572 hsa-miR-4999-5p hsa-miR-1237-5p hsa-miR-208b-3p hsa-miR-3153 hsa-miR-3065-5p hsa-miR-145-3p hsa-miR-3616-3p hsa-miR-548j-3p hsa-miR-1178-3p hsa-miR-224-3p
hsa-miR-874-5p hsa-miR-4475 hsa-miR-603 hsa-miR-6819-5p hsa-miR-602 hsa-miR-4673 hsa-miR-1284 hsa-miR-20a-3p hsa-miR-6818-3p hsa-miR-6739-3p hsa-miR-6089 hsa-miR-6736-5p hsa-miR-4284 hsa-miR-3158-5p hsa-miR-3152-3p hsa-miR-4326 hsa-miR-216a-3p hsa-miR-19b-3p hsa-miR-4756-3p hsa-miR-6770-3p hsa-miR-3169 hsa-miR-548ah-5p hsa-miR-202-3p hsa-miR-6499-3p hsa-miR-4786-3p
hsa-miR-4778-3p hsa-miR-6799-5p hsa-miR-3907 hsa-miR-4438 hsa-miR-4495 hsa-miR-3620-3p hsa-miR-3529-3p hsa-miR-6790-5p hsa-miR-378a-3p hsa-miR-3662 hsa-miR-4455 hsa-miR-196a-3p hsa-miR-1238-5p hsa-miR-3064-3p hsa-miR-181c-5p hsa-miR-3941 hsa-miR-411-5p hsa-miR-4524b-3p hsa-miR-4698 hsa-miR-4695-5p hsa-miR-3159 hsa-miR-379-3p hsa-miR-99a-5p hsa-miR-7161-5p hsa-miR-6765-5p
hsa-miR-1255a hsa-miR-3617-5p hsa-miR-499a-5p hsa-miR-892c-5p hsa-miR-6852-5p hsa-miR-3928-3p hsa-miR-3121-5p hsa-miR-6838-5p hsa-miR-548d-5p hsa-miR-765 hsa-miR-654-5p hsa-miR-128-3p hsa-miR-6879-5p hsa-miR-7158-3p hsa-miR-6125 hsa-miR-7-5p hsa-miR-6867-3p hsa-miR-6865-5p hsa-miR-2114-5p hsa-miR-134-5p hsa-miR-7152-3p hsa-miR-124-5p hsa-miR-5589-5p hsa-miR-106a-5p hsa-miR-497-5p
hsa-miR-548aq-5p hsa-miR-1324 hsa-miR-143-5p hsa-miR-142-5p hsa-miR-3973 hsa-miR-194-3p hsa-miR-6818-5p hsa-miR-219a-2-3p hsa-miR-106a-3p hsa-miR-4644 hsa-miR-500b-3p hsa-miR-522-5p hsa-miR-5680 hsa-miR-326 hsa-miR-455-3p hsa-miR-192-5p hsa-miR-3944-5p hsa-miR-548ay-5p hsa-miR-3934-5p hsa-miR-4537 hsa-miR-519a-3p hsa-miR-6508-3p hsa-miR-3686 hsa-miR-6514-3p hsa-miR-181b-5p
hsa-miR-4500 hsa-miR-218-5p hsa-miR-548o-5p hsa-miR-4264 hsa-miR-140-5p hsa-miR-200a-3p hsa-miR-7515 hsa-miR-4481 hsa-miR-549a-3p hsa-miR-6893-3p hsa-miR-6829-5p hsa-miR-373-3p hsa-miR-1205 hsa-miR-196b-5p hsa-miR-600 hsa-miR-3161 hsa-miR-520b-3p hsa-miR-520a-5p hsa-miR-1913 hsa-miR-7110-5p hsa-miR-548f-5p hsa-miR-6516-5p hsa-miR-4273 hsa-miR-4795-5p hsa-miR-504-5p
hsa-miR-5003-3p hsa-miR-30e-5p hsa-miR-520e-3p hsa-miR-1827 hsa-miR-5583-3p hsa-miR-506-5p hsa-miR-4724-5p hsa-miR-301b-3p hsa-miR-1185-1-3p hsa-miR-3611 hsa-miR-143-3p hsa-miR-938 hsa-miR-6793-3p hsa-miR-3118 hsa-miR-519c-5p hsa-miR-2115-5p hsa-miR-1268b hsa-miR-146b-5p hsa-miR-1322 hsa-miR-624-3p hsa-miR-196b-3p hsa-miR-505-3p hsa-miR-192-3p hsa-miR-5088-5p hsa-miR-877-3p
hsa-miR-2278 hsa-miR-95-5p hsa-miR-34a-5p hsa-miR-125a-5p hsa-miR-4743-3p hsa-miR-196a-5p hsa-let-7f-2-3p hsa-miR-4418 hsa-miR-5089-3p hsa-miR-5011-5p hsa-miR-6742-3p hsa-miR-4769-3p hsa-miR-490-3p hsa-miR-3126-5p hsa-miR-6880-5p hsa-miR-6854-5p hsa-miR-378g hsa-miR-4503 hsa-miR-1976 hsa-miR-367-3p hsa-miR-4524a-5p hsa-miR-1249-5p hsa-miR-22-3p hsa-miR-527 hsa-miR-1285-3p
hsa-miR-519b-5p hsa-miR-4662a-3p hsa-miR-372-3p hsa-miR-6792-5p hsa-miR-6809-5p hsa-miR-4721 hsa-miR-558 hsa-miR-6891-5p hsa-miR-199a-3p hsa-miR-324-5p hsa-miR-8073 hsa-miR-3134 hsa-miR-6827-5p hsa-miR-4773 hsa-miR-30e-3p hsa-miR-4328 hsa-miR-203b-3p hsa-miR-6825-5p hsa-miR-3975 hsa-miR-139-5p hsa-miR-6795-5p hsa-miR-4713-5p hsa-miR-30a-3p hsa-miR-5088-3p hsa-miR-25-5p
hsa-miR-3196 hsa-miR-5681a hsa-miR-6501-3p hsa-miR-873-3p hsa-miR-8062 hsa-miR-4732-5p hsa-miR-6882-5p hsa-miR-6727-3p hsa-miR-19b-2-5p hsa-miR-4493 hsa-miR-4697-3p hsa-miR-3937 hsa-miR-130b-5p hsa-miR-1180-3p hsa-miR-221-3p hsa-miR-1268a hsa-miR-4705 hsa-miR-144-3p hsa-miR-6809-3p hsa-miR-6890-3p hsa-miR-20a-5p hsa-miR-6776-5p hsa-miR-575 hsa-miR-4279 hsa-miR-6805-5p
hsa-miR-433-3p hsa-miR-7843-3p hsa-miR-6758-5p hsa-miR-6779-5p hsa-miR-939-5p hsa-miR-548aj-3p hsa-miR-578 hsa-miR-4509 hsa-miR-541-3p hsa-miR-4519 hsa-miR-141-5p hsa-miR-6791-5p hsa-miR-4517 hsa-miR-4447 hsa-miR-6887-5p hsa-miR-4531 hsa-miR-548ak hsa-miR-432-3p hsa-miR-619-3p hsa-miR-1321 hsa-miR-137-3p hsa-miR-2053 hsa-miR-548a-5p hsa-miR-1182 hsa-let-7f-5p
hsa-miR-19b-1-5p hsa-miR-181d-5p hsa-miR-214-5p hsa-miR-383-3p hsa-miR-484 hsa-miR-6749-3p hsa-miR-6802-5p hsa-miR-101-3p hsa-miR-3667-5p hsa-miR-3137 hsa-miR-345-5p hsa-miR-5008-5p hsa-miR-548h-3p hsa-miR-2392 hsa-miR-190b-5p hsa-miR-4650-3p hsa-miR-4701-3p hsa-miR-548t-5p hsa-miR-3194-5p hsa-miR-302c-3p hsa-miR-3674 hsa-miR-6753-5p hsa-miR-4641 hsa-miR-605-5p hsa-miR-4682
hsa-miR-26b-3p hsa-miR-4739 hsa-miR-8087 hsa-miR-374b-5p hsa-miR-6866-3p hsa-miR-4310 hsa-miR-562 hsa-miR-4325 hsa-miR-873-5p hsa-miR-18a-3p hsa-miR-505-5p hsa-miR-7843-5p hsa-miR-4527 hsa-miR-96-5p hsa-miR-2276-3p hsa-miR-1265 hsa-miR-361-3p hsa-miR-585-3p hsa-miR-5685 hsa-miR-7976 hsa-miR-675-5p hsa-miR-6817-5p hsa-miR-4458 hsa-miR-612 hsa-miR-3616-5p
hsa-let-7d-5p hsa-miR-3202 hsa-miR-4659a-3p hsa-miR-3664-5p hsa-miR-6124 hsa-miR-4276 hsa-miR-4680-3p hsa-miR-513a-3p hsa-miR-4289 hsa-miR-548az-3p hsa-miR-190a-3p hsa-miR-3942-5p hsa-miR-6750-3p hsa-miR-6832-3p hsa-miR-4483 hsa-miR-449b-3p hsa-miR-4745-5p hsa-miR-298 hsa-miR-3665 hsa-miR-4295 hsa-miR-526a-5p hsa-miR-302d-3p hsa-miR-149-5p hsa-miR-4437 hsa-miR-335-3p
hsa-miR-34c-5p hsa-let-7e-5p hsa-miR-6783-5p hsa-miR-7974 hsa-miR-26a-1-3p hsa-miR-638 hsa-miR-6835-3p hsa-miR-646 hsa-miR-3654 hsa-miR-6749-5p hsa-miR-20b-3p hsa-miR-542-3p hsa-miR-30b-5p hsa-miR-423-5p hsa-miR-548e-5p hsa-miR-7854-3p hsa-miR-1537-5p hsa-miR-5692c hsa-miR-6888-5p hsa-miR-7-2-3p hsa-miR-3143 hsa-miR-4632-3p hsa-miR-7109-5p hsa-miR-4645-5p hsa-miR-559
hsa-miR-892a hsa-miR-4719 hsa-miR-876-3p hsa-miR-362-5p hsa-miR-548b-5p hsa-miR-155-3p hsa-miR-653-5p hsa-miR-365a-3p hsa-miR-640 hsa-miR-4747-5p hsa-miR-3120-3p
